DDN (Homo sapiens): relations recorded in curated interaction databases

DDN interacts with ACTN1 (BioGRID) [PMID 16464232]; CD2AP (IntAct) [PMID 31413325]; MAGI1 (BioGRID) [PMID 16464232]; NEDD4 (IntAct/BioGRID) [PMID 35044719]; RALA (IntAct/BioGRID) [PMID 30021884]; SH3KBP1 (IntAct/BioGRID) [PMID 16751601]; YAP1 (IntAct/BioGRID) [PMID 35044719].
DDN is in a complex with MAGI2 (CORUM) [PMID 16751601]; SH3KBP1 (CORUM) [PMID 16751601].